Organism: Saccharomyces cerevisiae S288C
Source: Gene Ontology annotations
Aspect: molecular function
Evidence codes: IBA biological aspect of ancestor; IDA direct assay

Genes annotated directly (1):
- TPC1: enables, IDA PMID:12411483; IBA

GO term: thiamine pyrophosphate transmembrane transporter activity
Enables the transfer of thiamine pyrophosphate a substance from one side of a membrane to the other.
Identifier: GO:0090422
Synonyms: thiamine diphosphate transporter activity
Parent terms: is a thiamine transmembrane transporter activity; is a organophosphate ester transmembrane transporter activity; is a quaternary ammonium group transmembrane transporter activity
